GO term: dynein light intermediate chain binding
Species: Xenopus laevis
Database: Gene Ontology annotations
Description: Binding to a light intermediate chain of the dynein complex.
Identifier: GO:0051959
Parent terms: is a protein binding
Aspect: molecular function
Evidence codes: IEA electronic annotation

Genes annotated directly: enables, IEA (9):
- dnah1.L (dynein axonemal heavy chain 1 L homeolog)
- dnah11.L (dynein axonemal heavy chain 11 L homeolog)
- dnah12.L (dynein, axonemal, heavy chain 12 L homeolog)
- dnah14.L (dynein axonemal heavy chain 14 L homeolog)
- dnah3.S (dynein axonemal heavy chain 3 S homeolog)
- dnah5.L (dynein axonemal heavy chain 5 L homeolog)
- dnah6.S (dynein, axonemal, heavy chain 6 S homeolog)
- dnah9.S (dynein, axonemal, heavy chain 9 S homeolog)
- dync1h1.L (dynein cytoplasmic 1 heavy chain 1 L homeolog)
